pancreas (part 3 of 6)
Mus musculus, Alliance of Genome Resources curated wild-type expression

Identifier: EMAPA:17503
Parent terms: is a foregut-midgut junction gland; part of gut; part of foregut-midgut junction
Child terms with annotated genes: body of pancreas (7); head of pancreas (12); tail of pancreas (7); pancreas mesenchyme (93); pancreas parenchyma (187); pancreatic duct (131); dorsal pancreatic duct (6); endocrine pancreas (185); exocrine pancreas (96); pancreas epithelium (476); pancreas vasculature (19); pancreas lobe (83)
Aspect: anatomical structure

Genes expressed here, continued:
- Caskin2: (TS28, knock-in reporter) PMID:24194600
- Fli1: (TS22, RNA in situ) PMID:12466854
- Irgm1: (TS28, RT-PCR)
- Gabbr1: (TS28, knock-in reporter)
- Dlx2: (TS22, RNA in situ) PMID:14681479
- Tpbg: (TS23, immunohistochemistry) PMID:15977177; (TS24, immunohistochemistry) PMID:15977177
- Syt11: (TS22, RNA in situ) PMID:14681479
- Fabp6: (TS28, RT-PCR)
- Aopep: (TS28, knock-in reporter) PMID:24194600
- Slc6a12: (TS28, RT-PCR)
- Adcy4: (TS28, RT-PCR)
- Mogs: (TS22, RNA in situ) PMID:14681479; (TS28, knock-in reporter) PMID:24194600
- Psap: (TS22, RNA in situ) PMID:14681479; (TS28, RT-PCR)
- Foxc1 (forkhead box C1): (TS28, RNase protection) PMID:9767123
- Nr1d2: (TS22, RNA in situ) PMID:14681479
- Grb10: (TS22, immunohistochemistry) PMID:12829789; (TS22, RNA in situ) PMID:12829789
- Bak1: (TS28, RT-PCR)
- Cox7b: (TS22, RNA in situ) PMID:14681479
- Gpt: (TS28, knock-in reporter) PMID:24194600
- Nfia: (TS22, RNA in situ) PMID:14681479
- Mrpl20: (TS23, RNA in situ) PMID:21267068
- Stxbp5l: (TS28, knock-in reporter) PMID:24194600
- Ubp1: (TS28, knock-in reporter) PMID:24194600
- Slc35h1: (TS22, RNA in situ) PMID:14681479
- Gusb: (TS23, RNA in situ) PMID:21267068; (TS22, RNA in situ) PMID:14681479
- Nudc: (TS22, RNA in situ) PMID:14681479
- Serpinb1b: (TS23, RNA in situ) PMID:21267068
- Syt13: (TS22, RNA in situ) PMID:14681479
- Ndufa5: (TS22, RNA in situ) PMID:14681479
- Rnf13: (TS28, knock-in reporter) PMID:24194600
- Naaladl2: (TS23, RNA in situ) PMID:21267068
- Hcrtr1 (hypocretin (orexin) receptor 1): (TS28, RT-PCR)
- Polr2j: (TS22, RNA in situ) PMID:14681479
- Ywhah: (TS28, RT-PCR); (TS22, RNA in situ) PMID:14681479
- Traf4: (TS22, RNA in situ) PMID:14681479
- Apof: (TS28, knock-in reporter) PMID:24194600
- Cacna1c (calcium channel, voltage-dependent, L type, alpha 1C subunit): (TS28, RT-PCR); (TS28, knock-in reporter)
- Ndrg1: (TS28, knock-in reporter) PMID:24194600
- Gpx2: (TS23, RNA in situ) PMID:21267068; (TS22, RNA in situ) PMID:14681479
- Tox3: (TS23, RNA in situ) PMID:21267068
- Cttn: (TS28, knock-in reporter) PMID:24194600
- Srsf10: (TS26, RT-PCR) PMID:18554416; (TS23, RT-PCR) PMID:18554416; 1 more
- Inhbb: (TS24, RT-PCR) PMID:12666204; (TS20, RT-PCR) PMID:12666204; 6 more
- Bhlha15 (basic helix-loop-helix family, member a15): (TS21, immunohistochemistry) PMID:40879084; (TS20, immunohistochemistry) PMID:15003629; 2 more
- Sertad4b: (TS22, RNA in situ) PMID:14681479
- Amigo1: (TS28, knock-in reporter) PMID:24194600
- Rnf128: (TS22, RNA in situ) PMID:14681479
- Dctd: (TS23, RNA in situ) PMID:21267068; (TS22, RNA in situ) PMID:14681479
- Acvrl1: (TS24, RT-PCR) PMID:12666204; (TS27, RT-PCR) PMID:12666204; 7 more
- Ppat: (TS22, RNA in situ) PMID:14681479
- Gdf11: (TS20, RT-PCR) PMID:16964608; (TS23, RNA in situ) PMID:16964608; 8 more
- Tnc: (TS28, northern) PMID:1717349; (TS25, northern) PMID:1717349
- Dap: (TS23, RNA in situ) PMID:21267068
- Nxn: (TS28, knock-in reporter) PMID:24194600
- Tm4sf19: (TS21, RT-PCR) PMID:21750032
- Prmt2: (TS22, RNA in situ) PMID:14681479
- Cox15 (cytochrome c oxidase assembly protein 15): (TS28, knock-in reporter) PMID:24194600
- Ndrg2: (TS28, western) PMID:16520977
- Fgf1: (TS23, RT-PCR) PMID:12666204; (TS27, RT-PCR) PMID:12666204; 5 more
- Dapk1: (TS28, knock-in reporter) PMID:24194600
- Nfkb1: (TS22, immunohistochemistry) PMID:31323030
- Xlr3a: (TS23, RNA in situ) PMID:21267068
- Rars2: (TS22, RNA in situ) PMID:14681479
- Brwd1: (TS28, northern) PMID:12359327; (TS20, immunohistochemistry) PMID:12889071; 2 more
- Inpp5e: (TS28, knock-in reporter) PMID:24194600
- Rassf10: (TS27, RT-PCR) PMID:32047266; (TS23, RT-PCR) PMID:32047266; 1 more
- Nfat5: (TS25, immunohistochemistry) PMID:11934689
- Commd9: (TS28, knock-in reporter) PMID:24194600
- Uck2: (TS22, RNA in situ) PMID:14681479
- Pla2g4e: (TS22, RNA in situ) PMID:14681479
- Mtpn: (TS22, RNA in situ) PMID:14681479
- Pgrmc1: (TS22, RNA in situ) PMID:14681479
- Prkca: (TS28, RT-PCR)
- Sphkap: (TS23, RNA in situ) PMID:21267068
- Mapre1: (TS28, RT-PCR)
- Cd247 (CD247 antigen): (TS28, RT-PCR)
- Postn: (TS28, knock-in reporter) PMID:24194600
- Adgrg1: (TS23, RNA in situ) PMID:21267068
- Ifitm7: (TS23, RNA in situ) PMID:21267068
- Setd5: (TS22, RNA in situ) PMID:14681479
- Cdk5: (TS28, RT-PCR)
- Ripply3: (TS22, RNA in situ) PMID:12466854
- Hsp90aa1: (TS23, RNA in situ) PMID:21267068
- Drd1: (TS28, RT-PCR)
- Ptprf: (TS22, RNA in situ) PMID:9784606; (TS24, RNA in situ) PMID:9784606
- Pigf: (TS22, RNA in situ) PMID:14681479; (TS23, RNA in situ) PMID:21267068
- Iapp: (TS20, immunohistochemistry) PMID:12049785; (TS26, immunohistochemistry) PMID:12049785; 5 more
- Hadha: (TS22, RNA in situ) PMID:14681479
- Yars1: (TS22, RNA in situ) PMID:14681479
- Rrbp1: (TS28, northern) PMID:11167022
- Dnajc14: (TS28, knock-in reporter) PMID:24194600
- Epb41: (TS28, knock-in reporter) PMID:24194600
- Itga4: (TS28, RT-PCR)
- Rnase1: (TS28, RT-PCR)
- Slc28a3: (TS23, RNA in situ) PMID:21267068
- Atg3 (autophagy related 3): (TS28, knock-in reporter) PMID:24194600
- Cdk9: (TS28, western) PMID:19364821; (TS28, knock-in reporter) PMID:24194600
- Acvr1: (TS27, RT-PCR) PMID:12666204; (TS28, knock-in reporter) PMID:24194600; 6 more
- Cox7a2l: (TS22, RNA in situ) PMID:14681479
- Mir24-1: (TS24, RT-PCR) PMID:17936263; (TS27, RT-PCR) PMID:17936263; 1 more
- Cd4 (CD4 antigen): (TS28, RT-PCR)
- Hmga2: (TS23, RNA in situ) PMID:21267068
- Mapk8ip3: (TS28, western) PMID:10629060
- Rfx3: (TS23, RNA in situ) PMID:20040487
- B3galnt1: (TS28, RT-PCR)
- Zfp36l2 (zinc finger protein 36, C3H type-like 2): (TS28, northern) PMID:19633199
- Parp16: (TS28, knock-in reporter) PMID:24194600
- P2rx1: (TS26, RT-PCR) PMID:18554416; (TS23, RNA in situ) PMID:21267068; 2 more
- Bhlhe23: (TS21, RNA in situ) PMID:11863370
- Tenm1: (TS22, RNA in situ) PMID:14681479
- Chga (chromogranin A): (TS22, immunohistochemistry) PMID:26450967; (TS23, RT-PCR) PMID:26944677; 4 more
- Agk: (TS22, RNA in situ) PMID:14681479
- Zbtb43 (zinc finger and BTB domain containing 43): (TS28, knock-in reporter) PMID:24194600
- Lurap1l: (TS21, RT-PCR) PMID:31323030
- Mir7-1: (TS24, RT-PCR) PMID:17936263; (TS24, RT-PCR) PMID:22186137; 11 more
- Cspg4: (TS28, knock-in reporter) PMID:24194600
- Oaz1: (TS28, RT-PCR)
- P3h4: (TS22, RNA in situ) PMID:14681479
- Rbp1: (TS21, RT-PCR) PMID:18554416; (TS20, RNA in situ) PMID:1966045; 2 more
- Grcc10: (TS28, knock-in reporter) PMID:24194600
- Tspo: (TS28, RT-PCR) PMID:14630713
- Scgn (secretagogin, EF-hand calcium binding protein): (TS21, immunohistochemistry) PMID:20529129; (TS23, RNA in situ) PMID:21267068
- St8sia4: (TS20, RNA in situ) PMID:9499389
- Becn1: (TS22, immunohistochemistry) PMID:37739117; (TS27, immunohistochemistry) PMID:37739117; 1 more
- Pkhd1: (TS22, RNA in situ) PMID:12191969; (TS23, RNA in situ) PMID:21267068
- Ap3s2 (adaptor-related protein complex 3, sigma 2 subunit): (TS28, knock-in reporter) PMID:24194600
- Dbr1: (TS23, RNA in situ) PMID:21267068; (TS28, knock-in reporter) PMID:24194600
- Rpe: (TS22, RNA in situ) PMID:14681479
- Tnrc6a: (TS22, RNA in situ) PMID:14681479
- Drd3: (TS28, RT-PCR)
- Zbtb7b: (TS23, RNA in situ) PMID:21267068
- Aldoc (aldolase C, fructose-bisphosphate): (TS22, RNA in situ) PMID:17626619
- Tbp: (TS22, RT-PCR) PMID:16386727
- Nkx2-3: (TS26, RT-PCR) PMID:18554416; (TS23, RT-PCR) PMID:18554416; 1 more
- Arf6 (ARF GTPase 6): (TS28, western) PMID:21069828; (TS23, RNA in situ) PMID:21069828; 1 more
- Eef1a1: (TS28, RT-PCR)
- Cldn5: (TS20, RT-PCR) PMID:22275141; (TS28, immunohistochemistry) PMID:22275141; 4 more
- Pde4b: (TS22, RNA in situ) PMID:14681479
- Mir214: (TS27, RT-PCR) PMID:17936263; (TS24, RT-PCR) PMID:17936263; 1 more
- Crk: (TS28, western) PMID:7478571; (TS28, RT-PCR) PMID:12894221; 1 more
- Rars1: (TS22, RNA in situ) PMID:14681479
- Eaf1: (TS28, knock-in reporter) PMID:24194600
- Ifnar1: (TS28, northern) PMID:12584606; (TS22, RNA in situ) PMID:12466854
- Sdhaf1: (TS28, knock-in reporter) PMID:24194600
- Pnpo: (TS22, RNA in situ) PMID:14681479
- Herpud2: (TS28, knock-in reporter) PMID:24194600
- Dnmt3b: (TS22, RNA in situ) PMID:14681479
- Gpi1: (TS22, RNA in situ) PMID:17626619; (TS22, RNA in situ) PMID:14681479
- Cdk4 (cyclin dependent kinase 4): (TS22, RNA in situ) PMID:14681479
- Eif2ak4: (TS26, RT-PCR) PMID:32324833
- Phc1 (polyhomeotic 1): (TS22, RNA in situ) PMID:14681479
- Skint8 (selection and upkeep of intraepithelial T cells 8): (TS28, RT-PCR) PMID:18408721
- Casc3: (TS28, knock-in reporter) PMID:24194600
- Ip6k1 (inositol hexaphosphate kinase 1): (TS22, RNA in situ) PMID:14681479
- Immt: (TS23, RNA in situ) PMID:21267068
- Abhd17c: (TS23, RNA in situ) PMID:21267068
- Mthfd1: (TS23, RNA in situ) PMID:21267068; (TS22, RNA in situ) PMID:14681479; 1 more
- Tmem129: (TS28, knock-in reporter) PMID:24194600
- Mea1: (TS28, RT-PCR)
- Erap1: (TS28, RT-PCR)
- Heg1 (heart development protein with EGF-like domains 1): (TS28, knock-in reporter) PMID:24194600
- Mas1 (MAS1 proto-oncogene, G protein-coupled receptor): (TS22, immunohistochemistry) PMID:26029927; (TS25, RT-PCR) PMID:26029927; 15 more
- Spin1: (TS28, knock-in reporter) PMID:24194600
- Copg1: (TS22, RNA in situ) PMID:14681479
- Dcn: (TS22, RNA in situ) PMID:14681479
- Apoe: (TS22, RNA in situ) PMID:21362171; (TS28, RT-PCR)
- Nme2: (TS22, RNA in situ) PMID:14681479
- Tfeb: (TS28, knock-in reporter) PMID:24194600
- Glul: (TS22, RNA in situ) PMID:14681479
- Fah: (TS22, RNA in situ) PMID:14681479
- Slc41a1: (TS28, knock-in reporter) PMID:24194600
- Spp1: (TS23, RNA in situ) PMID:21267068; (TS28, knock-in reporter) PMID:24194600
- Mnat1: (TS28, RT-PCR)
- Sema7a: (TS22, RNA in situ) PMID:14681479
- Ipo8: (TS28, knock-in reporter) PMID:24194600
- Hand2: (TS23, RNA in situ) PMID:21267068; (TS21, RNA in situ) PMID:37551791
- Epha4: (TS22, RNA in situ) PMID:14681479
- Atp1a2: (TS22, RNA in situ) PMID:14681479
- Rxra: (TS24, RNA in situ) PMID:8199055; (TS22, RT-PCR) PMID:31006513
- Gucy1a1: (TS22, RNA in situ) PMID:14681479
- Mettl16: (TS28, knock-in reporter) PMID:24194600
- Apbb2: (TS28, knock-in reporter) PMID:24194600
- Nupr1 (nuclear protein transcription regulator 1): (TS23, RNA in situ) PMID:21267068
- Shmt1: (TS23, RNA in situ) PMID:21267068
- Twist2: (TS21, RT-PCR) PMID:31323030
- Rfc1: (TS28, knock-in reporter) PMID:24194600
- Tbc1d1: (TS28, knock-in reporter) PMID:24194600
- Mir30c-2: (TS28, RT-PCR) PMID:17936263; (TS27, RT-PCR) PMID:17936263; 1 more
- Adgre1: (TS28, RT-PCR) PMID:23762286
- Dnaaf2: (TS28, knock-in reporter) PMID:24194600
- Ktn1: (TS28, northern) PMID:8912005
- Clca3b: (TS23, RNA in situ) PMID:21267068
- Hibadh: (TS28, knock-in reporter) PMID:24194600
- Cd2 (CD2 antigen): (TS28, RT-PCR)
- Gnpat: (TS22, RNA in situ) PMID:14681479
- Pts: (TS28, knock-in reporter) PMID:24194600
- Ngfr: (TS22, RNA in situ) PMID:14681479
- Lhx1: (TS22, RNA in situ) PMID:14681479; (TS22, RNA in situ) PMID:17953485
- Desi2: (TS26, immunohistochemistry) PMID:23567336; (TS28, western) PMID:23567336
- Reg3a: (TS28, RT-PCR) PMID:17936263; (TS27, RT-PCR) PMID:17936263; 1 more
- Pisd: (TS22, RNA in situ) PMID:14681479
- Pkp4: (TS28, knock-in reporter) PMID:24194600
- Uqcrb: (TS22, RNA in situ) PMID:14681479
- Id1: (TS20, RNA in situ) PMID:8922523
- Stc2: (TS23, RNA in situ) PMID:21267068
- Vipr2: (TS22, RNA in situ) PMID:14681479
- Mrm3: (TS28, knock-in reporter) PMID:24194600
- Spred3: (TS20, RT-PCR) PMID:20934536
- Anpep: (TS28, immunohistochemistry) PMID:17360568; (TS22, RNA in situ) PMID:14681479
- Gas1 (growth arrest specific 1): (TS22, RNA in situ) PMID:14681479; (TS28, RT-PCR)
- Sod3: (TS23, RNA in situ) PMID:21156216; (TS24, RNA in situ) PMID:21156216
- Baiap2: (TS28, knock-in reporter) PMID:24194600
- Brca1: (TS28, RT-PCR); (TS22, RNA in situ) PMID:14681479; 1 more
- Vdr (vitamin D (1,25-dihydroxyvitamin D3) receptor): (TS22, RNA in situ) PMID:14681479
- Ntn4: (TS28, knock-in reporter) PMID:24194600
- Tubb5: (TS26, RT-PCR) PMID:11685688; (TS20, RT-PCR) PMID:11685688; 2 more
- Ascl2: (TS22, RNA in situ) PMID:14681479
- Clock: (TS22, RNA in situ) PMID:14681479
- Cyren: (TS28, knock-in reporter) PMID:24194600
- Map3k12: (TS25, RNA in situ) PMID:9010475; (TS23, RNA in situ) PMID:9010475
- Aqp12: (TS28, northern) PMID:15809071
- Frk: (TS28, RT-PCR)
- Skint6: (TS28, RT-PCR) PMID:18408721
- Cpd: (TS22, RNA in situ) PMID:14681479
- Dcdc2a: (TS23, RNA in situ) PMID:21267068
- Grm3: (TS28, RT-PCR)
- Sbno1: (TS28, knock-in reporter) PMID:24194600
- Ffar2: (TS23, RNA in situ) PMID:21267068; (TS28, knock-in reporter) PMID:24194600
- Arl15: (TS28, western) PMID:37773757
- Wnt11: (TS22, RT-PCR) PMID:26450967; (TS20, RT-PCR) PMID:26450967; 1 more
- Atf4: (TS28, knock-in reporter) PMID:24194600
- Slc35c1: (TS22, RNA in situ) PMID:14681479
- Cnot6: (TS22, RNA in situ) PMID:14681479; (TS28, western) PMID:21741365
- Mex3b: (TS28, knock-in reporter) PMID:24194600
- Ing2: (TS28, knock-in reporter) PMID:24194600
- Hes1: (TS22, RT-PCR) PMID:10825208; (TS27, RT-PCR) PMID:14702043; 6 more
- Iars2: (TS22, RNA in situ) PMID:14681479
- Igsf5: (TS22, RNA in situ) PMID:14681479; (TS22, RNA in situ) PMID:12466854
- Jup (junction plakoglobin): (TS28, knock-in reporter) PMID:24194600
- Gyg1: (TS28, knock-in reporter) PMID:24194600
- Tm4sf5: (TS21, RT-PCR) PMID:21750032; (TS26, RT-PCR) PMID:21750032
- Dlk1 (delta like non-canonical Notch ligand 1): (TS28, RT-PCR) PMID:10950864; (TS22, RNA in situ) PMID:14681479
- Abcg2: (TS28, knock-in reporter) PMID:24194600
- Bace2 (beta-site APP-cleaving enzyme 2): (TS22, RNA in situ) PMID:14681479
- Gcgr: (TS26, RT-PCR) PMID:8156917; (TS28, RT-PCR) PMID:8156917
- Kitl: (TS22, RNA in situ) PMID:14681479
- Mt2: (TS23, RNA in situ) PMID:21267068
- Slc38a3: (TS23, RNA in situ) PMID:21267068
- Hand1 (heart and neural crest derivatives expressed 1): (TS22, RNA in situ) PMID:14681479
- Creb3l1: (TS23, western) PMID:20668028; (TS23, RT-PCR) PMID:20668028; 1 more
- H2bc4: (TS22, RNA in situ) PMID:14681479
- Tsc22d1: (TS21, RNA in situ) PMID:10473130; (TS22, RNA in situ) PMID:14681479
- Cldn2: (TS28, RT-PCR) PMID:22275141; (TS23, RT-PCR) PMID:22275141; 1 more
- Foxf1: (TS28, knock-in reporter) PMID:12711542
- Itgb1: (TS28, RT-PCR)
- Spop: (TS26, RT-PCR) PMID:20811152
- Gtf2h5: (TS23, RNA in situ) PMID:21267068
- Slc7a8: (TS28, knock-in reporter) PMID:24194600; (TS28, RT-PCR)
- E2f4: (TS22, RNA in situ) PMID:14681479
- Agpat2: (TS22, RNA in situ) PMID:14681479
- Mcm5: (TS22, RNA in situ) PMID:14681479
- Pde8b: (TS23, RNA in situ) PMID:21267068; (TS22, RNA in situ) PMID:14681479
- Hunk: (TS22, RNA in situ) PMID:12466854
- Tgm7: (TS22, RNA in situ) PMID:14681479; (TS23, RNA in situ) PMID:21267068
- Pdk1: (TS22, RNA in situ) PMID:14681479
- Bmp6: (TS20, RT-PCR) PMID:12666204; (TS27, RT-PCR) PMID:12666204; 1 more
- Esrra: (TS28, knock-in reporter); (TS28, knock-in reporter) PMID:24194600
- Atf6b: (TS22, RNA in situ) PMID:14681479; (TS28, knock-in reporter) PMID:24194600
- Stard10: (TS28, knock-in reporter) PMID:24194600
- Tm4sf1: (TS21, RT-PCR) PMID:21750032; (TS26, RT-PCR) PMID:21750032
- Ppm1g: (TS28, RT-PCR); (TS28, knock-in reporter)
- Npr3 (natriuretic peptide receptor 3): (TS28, knock-in reporter) PMID:24194600; (TS23, RNA in situ) PMID:21267068
- Cfap410: (TS22, RNA in situ) PMID:14681479; (TS22, RNA in situ) PMID:12466854
- Ica1: (TS28, knock-in reporter) PMID:24194600; (TS28, western) PMID:8603775; 3 more
- Ipp: (TS28, knock-in reporter) PMID:24194600
- Cd248: (TS28, knock-in reporter) PMID:24194600; (TS28, RT-PCR) PMID:11489895
- Nr2c2 (nuclear receptor subfamily 2, group C, member 2): (TS28, RT-PCR)
- Prpf40a: (TS22, RNA in situ) PMID:14681479
- Tgds: (TS22, RNA in situ) PMID:14681479
- Mgat2: (TS22, RNA in situ) PMID:14681479
- Ceacam1: (TS23, immunohistochemistry) PMID:8896983
- Gdnf: (TS28, RT-PCR)
- Pkd2l2: (TS28, RT-PCR); (TS28, knock-in reporter) PMID:24194600
- Rps6kl1: (TS28, knock-in reporter) PMID:24194600
- Dll1: (TS21, RT-PCR) PMID:19501159; (TS22, RNA in situ) PMID:14681479; 7 more
- Apobec3: (TS22, RNA in situ) PMID:14681479
- Tfb2m: (TS28, RT-PCR)
- Ptpn18: (TS28, RT-PCR)
- Irf9: (TS28, RT-PCR)
- Cox6a1: (TS22, RNA in situ) PMID:14681479
- Lifr: (TS28, knock-in reporter) PMID:24194600; (TS28, northern) PMID:8621407
- Zzef1: (TS28, knock-in reporter) PMID:24194600
- Mdk: (TS22, RNA in situ) PMID:7867507; (TS22, RNA in situ) PMID:14681479; 2 more
- Slc27a1: (TS22, RNA in situ) PMID:14681479; (TS23, RNA in situ) PMID:21267068
- Cldn20: (TS28, RT-PCR) PMID:22275141; (TS23, RT-PCR) PMID:22275141; 1 more
- Rap1gap2: (TS23, RNA in situ) PMID:21267068
- Ccnt2: (TS28, knock-in reporter) PMID:24194600; (TS28, western) PMID:19364821
- Chrna2: (TS28, RT-PCR)
- Scpep1: (TS28, western) PMID:16461364; (TS23, immunohistochemistry) PMID:16461364
- Etfb: (TS22, RNA in situ) PMID:14681479
- Igf2r: (TS25, RNA in situ) PMID:1319896; (TS28, RT-PCR)
- Nedd4l: (TS23, RNA in situ) PMID:21267068
- Casp2: (TS28, RT-PCR)
- H1f10: (TS28, knock-in reporter) PMID:24194600
- Usp14: (TS28, knock-in reporter) PMID:24194600
- Acly: (TS22, RNA in situ) PMID:14681479
- Igh-V7183: (TS28, RT-PCR)
- Twist1: (TS21, RT-PCR) PMID:31323030
- Sesn1: (TS28, knock-in reporter) PMID:24194600
- Spcs1: (TS22, RNA in situ) PMID:14681479
- Marchf3: (TS28, knock-in reporter) PMID:24194600
- Cfap68: (TS28, knock-in reporter) PMID:24194600
- Smarca4: (TS23, RNA in situ) PMID:21267068; (TS22, RNA in situ) PMID:14681479
- Fasn: (TS22, RNA in situ) PMID:14681479; (TS23, RNA in situ) PMID:21267068
- H3c2: (TS28, RT-PCR) PMID:26159997
- Cdk6: (TS28, knock-in reporter) PMID:24194600
- Agpat1: (TS28, knock-in reporter) PMID:24194600
- Ndufs2: (TS22, RNA in situ) PMID:14681479
- Sox4os: (TS28, RT-PCR) PMID:26802803
- Calm3: (TS22, RNA in situ) PMID:14681479
- Mafa: (TS23, immunohistochemistry) PMID:14973194; (TS23, immunohistochemistry) PMID:18199433; 14 more
- Cyc1: (TS22, RNA in situ) PMID:14681479
- Tecr: (TS22, RNA in situ) PMID:14681479
- Myt1: (TS21, immunohistochemistry) PMID:17928203; (TS21, RNA in situ) PMID:17928203; 1 more
- Tsg101: (TS28, RT-PCR)
- Vps39: (TS28, knock-in reporter) PMID:24194600
- Cel: (TS22, RNA in situ) PMID:14681479; (TS28, RT-PCR); 1 more
- Cep164: (TS28, knock-in reporter) PMID:24194600
- Dld: (TS22, RNA in situ) PMID:14681479; (TS22, RNA in situ) PMID:17626619
- Chrna4: (TS22, RNA in situ) PMID:17953485; (TS22, RNA in situ) PMID:14681479
- Angptl3: (TS28, knock-in reporter) PMID:24194600
- Aco1: (TS22, RNA in situ) PMID:14681479; (TS22, RNA in situ) PMID:17626619
- Cebpd: (TS28, northern) PMID:12175512
- Runx1t1: (TS22, RNA in situ) PMID:14681479
- Ermp1: (TS28, knock-in reporter) PMID:24194600
- Fubp3: (TS22, RNA in situ) PMID:14681479
- Bmx: (TS20, RNA in situ) PMID:11382770
- Rexo2: (TS28, knock-in reporter) PMID:24194600
- Il2rg: (TS28, RT-PCR)
- Mir30c-1: (TS27, RT-PCR) PMID:17936263; (TS24, RT-PCR) PMID:17936263; 1 more
- Pard3: (TS28, knock-in reporter) PMID:24194600
- Rpn2: (TS22, RNA in situ) PMID:14681479
- Mcm7: (TS22, RNA in situ) PMID:14681479
- Fh1: (TS22, RNA in situ) PMID:17626619; (TS22, RNA in situ) PMID:14681479; 3 more
- Ace: (TS28, knock-in reporter) PMID:24194600; (TS28, RT-PCR)
- Aldh1a1: (TS22, RNA in situ) PMID:14681479; (TS22, RT-PCR) PMID:23142317
- Wnt2b: (TS22, RNA in situ) PMID:26450967; (TS21, RNA in situ) PMID:11507767; 2 more
- Limd1: (TS22, RNA in situ) PMID:17609113
- Uqcrh: (TS22, RNA in situ) PMID:14681479; (TS23, RNA in situ) PMID:21267068
- Mthfd1l: (TS22, RNA in situ) PMID:14681479
- Tmem97 (transmembrane protein 97): (TS23, RNA in situ) PMID:21267068; (TS28, knock-in reporter) PMID:24194600
- Cerk: (TS22, RNA in situ) PMID:14681479
- Bmper: (TS20, RT-PCR) PMID:26450967
- Ivd (isovaleryl coenzyme A dehydrogenase): (TS22, RNA in situ) PMID:14681479
- Lmbr1: (TS28, RT-PCR)
- Ganab: (TS22, RNA in situ) PMID:14681479
- Kif3c: (TS28, knock-in reporter) PMID:24194600
- Ptch1: (TS20, RT-PCR) PMID:26932670
- Nid1 (nidogen 1): (TS28, RT-PCR); (TS28, immunohistochemistry) PMID:12243745
- Prpf18: (TS28, knock-in reporter) PMID:24194600
- Adh5 (alcohol dehydrogenase 5 (class III), chi polypeptide): (TS22, RNA in situ) PMID:14681479
- Rps29: (TS28, RT-PCR)
- Impa1: (TS22, RNA in situ) PMID:14681479
- Atr: (TS28, knock-in reporter) PMID:24194600
- Polr1g: (TS28, knock-in reporter) PMID:24194600
- Pdhb: (TS22, RNA in situ) PMID:14681479
- Slc25a5: (TS28, western) PMID:9207786
- Kif2c: (TS28, knock-in reporter) PMID:24194600; (TS23, RNA in situ) PMID:21267068
- Ddt: (TS28, knock-in reporter) PMID:24194600
- Arhgef10: (TS28, knock-in reporter) PMID:24194600
- Mat1a: (TS22, RNA in situ) PMID:14681479
- Sqle: (TS28, RT-PCR)
- Creld2: (TS23, RNA in situ) PMID:21267068
- Abcf2: (TS22, RNA in situ) PMID:14681479
- Itgb2: (TS28, RT-PCR)
- Amy1: (TS23, RNA in situ) PMID:21267068; (TS26, RT-PCR) PMID:18554416; 2 more
- Meltf: (TS28, RT-PCR) PMID:15716025
- Uqcr11: (TS22, RNA in situ) PMID:14681479
- B3gnt2: (TS28, RT-PCR)
- Mrps18c: (TS28, knock-in reporter) PMID:24194600
- Fkbp3: (TS22, RNA in situ) PMID:14681479
- Hmgn2: (TS28, knock-in reporter) PMID:24194600
- Slc20a2: (TS28, knock-in reporter) PMID:24194600
- Dvl3: (TS23, RNA in situ) PMID:21267068; (TS28, RT-PCR)
- Ets2: (TS22, RNA in situ) PMID:12466854
- Idi1: (TS22, RNA in situ) PMID:14681479; (TS23, RNA in situ) PMID:21267068
- Epha2: (TS24, RT-PCR) PMID:16446123; (TS22, RT-PCR) PMID:16446123; 2 more
- Adss2 (adenylosuccinate synthase 2): (TS22, RNA in situ) PMID:14681479
- Mpzl1 (myelin protein zero-like 1): (TS28, knock-in reporter) PMID:24194600
- Slc46a3: (TS28, knock-in reporter) PMID:24194600
- Epb41l4b: (TS28, knock-in reporter) PMID:24194600
- H2-DMa: (TS28, RT-PCR)
- Ghrl: (TS27, immunohistochemistry) PMID:21856296; (TS21, RT-PCR) PMID:21856296; 16 more
- Cmpk2: (TS28, knock-in reporter) PMID:24194600
- Epha7: (TS22, RT-PCR) PMID:16446123; (TS24, RT-PCR) PMID:16446123; 3 more
- Efcab14: (TS28, knock-in reporter) PMID:24194600
- Por: (TS22, RNA in situ) PMID:14681479
- Tunar: (TS28, RT-PCR) PMID:35036403
- Calm1 (calmodulin 1): (TS22, RNA in situ) PMID:14681479
- Tmod3: (TS22, RNA in situ) PMID:14681479
- Pde4a: (TS22, RNA in situ) PMID:14681479
- Fam3c: (TS28, western) PMID:27256505
- Pabpc6: (TS23, RNA in situ) PMID:21267068
- Timp2 (tissue inhibitor of metalloproteinase 2): (TS28, northern) PMID:11052264
- Prim2: (TS22, RNA in situ) PMID:14681479
- Gpx4: (TS23, RNA in situ) PMID:16458079; (TS22, RNA in situ) PMID:14681479
- Cpe: (TS22, RNA in situ) PMID:14681479
- Tac2: (TS28, RT-PCR)
- Pafah1b3: (TS28, RT-PCR)
- Neat1: (TS28, RNA in situ) PMID:21444682
- Sv2a: (TS22, RNA in situ) PMID:14681479
- Hook2: (TS23, RNA in situ) PMID:21267068
- Gna11: (TS28, knock-in reporter) PMID:24194600
- Gcnt2: (TS22, RNA in situ) PMID:14681479
- Csrnp3: (TS28, RT-PCR) PMID:17433858
- Pcdh19: (TS26, RNA in situ) PMID:16682261
- P4hb: (TS28, knock-in reporter) PMID:24194600
- Kpnb1: (TS24, RNA in situ) PMID:15226823
- Tcf15: (TS20, RNA in situ) PMID:7597044
- Bltp1: (TS28, knock-in reporter) PMID:24194600
- Rabac1 (Rab acceptor 1 (prenylated)): (TS28, knock-in reporter) PMID:24194600
- Reg1 (regenerating islet-derived 1): (TS23, RNA in situ) PMID:21267068; (TS28, RT-PCR) PMID:8863190
- Tmprss13: (TS28, RT-PCR)
- C2cd2: (TS22, RNA in situ) PMID:12466854
- Thbd: (TS28, knock-in reporter) PMID:24194600
- Eef1akmt2: (TS28, knock-in reporter) PMID:24194600
- Efemp1: (TS28, knock-in reporter) PMID:24194600
- Hap1: (TS22, RNA in situ) PMID:14681479
- Gamt: (TS23, RNA in situ) PMID:21267068
- Ctdspl: (TS28, knock-in reporter) PMID:24194600
- Cnppd1: (TS28, knock-in reporter) PMID:24194600
- Nek6: (TS22, RNA in situ) PMID:14681479
- Tgfbi: (TS21, RNA in situ) PMID:10913330
- Srp9: (TS28, knock-in reporter) PMID:24194600
- Eif4h: (TS28, knock-in reporter) PMID:24194600
- Trbv14: (TS28, RT-PCR)
- Tjp1: (TS20, immunohistochemistry) PMID:22275141; (TS20, immunohistochemistry) PMID:20003423; 4 more
- Zbtb4: (TS28, knock-in reporter) PMID:24194600
- Mir133b: (TS24, RT-PCR) PMID:17936263; (TS28, RT-PCR) PMID:17936263; 1 more
- Nkain4: (TS22, RNA in situ) PMID:14681479
- Acaa1a: (TS23, RNA in situ) PMID:21267068; (TS22, RNA in situ) PMID:14681479
- Tmed10 (transmembrane p24 trafficking protein 10): (TS28, knock-in reporter) PMID:24194600
- Pcdh9: (TS28, knock-in reporter) PMID:24194600
- Acp1: (TS22, RNA in situ) PMID:14681479
- Snx5: (TS23, RNA in situ) PMID:21267068
- Synm: (TS28, knock-in reporter) PMID:24194600
- Eno3: (TS28, RT-PCR); (TS22, RNA in situ) PMID:17626619
- Ccng1: (TS28, RT-PCR)
- Asl: (TS22, RNA in situ) PMID:14681479
- Arid3a: (TS28, knock-in reporter) PMID:24194600
- Flcn: (TS28, RT-PCR) PMID:19850877
- Fdxacb1: (TS28, knock-in reporter) PMID:24194600
- Nemf: (TS28, knock-in reporter) PMID:24194600
- Ap1g1: (TS28, knock-in reporter) PMID:24194600
- Akr1b1 (aldo-keto reductase family 1 member B): (TS22, RNA in situ) PMID:14681479
- Hspa5: (TS28, RT-PCR); (TS28, immunohistochemistry) PMID:20520781
- Calm2: (TS22, RNA in situ) PMID:14681479
- Gnao1: (TS22, RNA in situ) PMID:14681479; (TS28, knock-in reporter) PMID:24194600
- Atp5f1c: (TS22, RNA in situ) PMID:14681479
- Gpc1: (TS23, RNA in situ) PMID:21267068
- Retreg1: (TS28, northern) PMID:19838196
- Pank1: (TS22, RNA in situ) PMID:14681479
- Slc25a13: (TS21, RNA in situ) PMID:10610724; (TS23, RNA in situ) PMID:21267068
- Cacnb3: (TS28, RT-PCR)
- Erc1: (TS28, knock-in reporter) PMID:24194600
- Zfp106: (TS28, RT-PCR) PMID:27418600; (TS28, northern) PMID:27418600
- Sox9: (TS21, immunohistochemistry) PMID:18452912; (TS25, RT-PCR) PMID:16306355; 28 more
- Afm: (TS23, RNA in situ) PMID:21267068
- Pigv: (TS22, RNA in situ) PMID:14681479
- Cxxc4: (TS23, RNA in situ) PMID:21267068
- Meis1: (TS28, knock-in reporter) PMID:24194600
- Haus6: (TS22, RNA in situ) PMID:14681479
- Slc16a12: (TS23, RNA in situ) PMID:21267068
- Mir205: (TS22, knock-in reporter) PMID:24116130; (TS26, knock-in reporter) PMID:24116130
- Spast: (TS28, knock-in reporter) PMID:24194600
- Bmp7: (TS22, RNA in situ) PMID:7605753; (TS25, RT-PCR) PMID:12666204; 9 more
- Wnt7b: (TS22, RNA in situ) PMID:14681479; (TS22, RNA in situ) PMID:17953485; 3 more
- Hyls1: (TS23, RNA in situ) PMID:15843405
- Vps4a: (TS28, knock-in reporter) PMID:24194600
- Xrcc6: (TS23, RNA in situ) PMID:21267068
- Tmprss6: (TS28, RT-PCR) PMID:12744720
- Rgs11: (TS21, RT-PCR) PMID:18554416; (TS26, RT-PCR) PMID:18554416; 1 more
- Adarb2: (TS22, RNA in situ) PMID:14681479
- Pfkp: (TS22, RNA in situ) PMID:17626619
- Met: (TS21, RNA in situ) PMID:8408200
- Pink1: (TS28, knock-in reporter) PMID:24194600
- Mmp16 (matrix metallopeptidase 16): (TS28, RT-PCR)
- Psen1: (TS28, knock-in reporter) PMID:24194600
- Ptprn2: (TS23, RNA in situ) PMID:8681804; (TS20, RNA in situ) PMID:8681804; 1 more
- Elf1: (TS23, RNA in situ) PMID:21267068; (TS22, RNA in situ) PMID:14681479
- Ca8: (TS22, RNA in situ) PMID:14681479; (TS23, RNA in situ) PMID:21267068
- Mrps25: (TS28, knock-in reporter) PMID:24194600
- Skint9: (TS28, RT-PCR) PMID:18408721
- Tcaim: (TS28, knock-in reporter) PMID:24194600
- Il24: (TS28, knock-in reporter) PMID:24194600
- Zscan21: (TS28, northern) PMID:1284028; (TS28, knock-in reporter) PMID:24194600
- Crkl: (TS28, western) PMID:7478571
- Tlr2: (TS28, RT-PCR)
- Fitm1: (TS28, RT-PCR) PMID:11345588
- Vbp1: (TS23, RNA in situ) PMID:9931330
- Clca2: (TS28, RT-PCR)
- Krt19 (keratin 19): (TS24, immunohistochemistry) PMID:33827974; (TS24, immunohistochemistry) PMID:36968435
